# STAT2 (signal transducer and activator of transcription 2)

Organism: Homo sapiens
Source: TFLink, small-scale evidence

Targets (25):
- APOE (apolipoprotein E): inferred by curator [TRED]; PMID 17202159
- CCL2 (C-C motif chemokine ligand 2): inferred by curator [TRRUST]; PMID 17167270, 29087512
- CFB (complement factor B): inferred by curator [TFactS_via_DoRothea]; PMID 16689942, 22761861
- CLDN4 (claudin 4): inferred by curator [TFactS_via_DoRothea]; PMID 17651017, 16689942, 22761861
- CXCL8 (C-X-C motif chemokine ligand 8): inferred by curator [TFactS_via_DoRothea]; PMID 22761861, 18370868
- DES (desmin): inferred by curator [TFactS_via_DoRothea]; PMID 16689942, 22761861
- DGKE (diacylglycerol kinase epsilon): chromatin immunoprecipitation assay, inferred by curator [ReMap, TFactS_via_DoRothea]; PMID 16689942, 29126285, 22761861
- IFIT3 (interferon induced protein with tetratricopeptide repeats 3): chromatin immunoprecipitation assay, inferred by curator [GTRD, ReMap, TFactS_via_DoRothea, TRRUST]; PMID 29126285, 22761861, 20403236, 27924024, 19351818, 29087512
- IFNA1 (interferon alpha 1): inferred by curator [TRRUST]; PMID 15827155, 29087512
- IFNA1;IFNA13: inferred by curator [TRRUST]; PMID 15827155, 29087512
- IL20RA (interleukin 20 receptor subunit alpha): inferred by curator [TFactS_via_DoRothea]; PMID 16689942, 22761861
- IRF1 (interferon regulatory factor 1): affinity chromatography technology, chromatin immunoprecipitation assay, electrophoretic mobility shift assay, inferred by curator [GTRD, HTRI, ReMap, TFactS_via_DoRothea, TRRUST]; PMID 8621447, 29126285, 22761861, 27924024, 29087512, 22900683 and 1 more
- IRF7 (interferon regulatory factor 7): chromatin immunoprecipitation assay, inferred by curator [FANTOM4_via_DoRothEA, GTRD, ReMap, TRED]; PMID 29126285, 20211142, 27924024, 17202159, 10924517
- JUND (JunD proto-oncogene, AP-1 transcription factor subunit): inferred by curator [TFactS_via_DoRothea]; PMID 16689942, 22761861
- MSR1 (macrophage scavenger receptor 1): inferred by curator [TFactS_via_DoRothea]; PMID 16689942, 22761861
- NANOS2 (nanos C2HC-type zinc finger 2): inferred by curator [TRRUST]; PMID 12586443, 29087512
- NMBR (neuromedin B receptor): inferred by curator [TFactS_via_DoRothea]; PMID 16689942, 22761861
- NOS2 (nitric oxide synthase 2): inferred by curator [TRRUST]; PMID 12586443, 29087512
- PIN1P1 (peptidylprolyl cis/trans isomerase, NIMA-interacting 1 pseudogene 1): inferred by curator [TFactS_via_DoRothea]; PMID 16689942, 22761861
- PML (PML nuclear body scaffold): chromatin immunoprecipitation assay, inferred by curator [GTRD, HTRI, ReMap, TRRUST]; PMID 29126285, 17062732, 27924024, 29087512, 22900683
- PTGS2 (prostaglandin-endoperoxide synthase 2): inferred by curator [TRRUST]; PMID 12586443, 29087512
- RCAN1 (regulator of calcineurin 1): chromatin immunoprecipitation assay, inferred by curator [GTRD, TRRUST]; PMID 27924024, 29087512, 22426484
- SCARB1 (scavenger receptor class B member 1): chromatin immunoprecipitation assay, inferred by curator [GTRD, TRRUST]; PMID 17998316, 29087512, 27924024
- SCARB2 (scavenger receptor class B member 2): chromatin immunoprecipitation assay, inferred by curator [GTRD, TRRUST]; PMID 17998316, 29087512, 27924024
- STAT1 (signal transducer and activator of transcription 1): chromatin immunoprecipitation assay, inferred by curator [GTRD, ReMap, TRRUST]; PMID 21498520, 29126285, 27924024, 29087512, 16918696
